# PMC9210757-12935 2022 2618 MOESM1 ESM.xlsx-up T Vs N-Unnamed 2

Organism: Homo sapiens
Source: Enrichr library Rummagene signatures
Set type: gene sets mined from supplementary tables of open-access papers
Resource: https://rummagene.com/

Labelled up (21):
ARHGAP10 ASPH CDK14 CEP128 CLTA CYP24A1 EEFSEC EPB41 MKLN1 NARS2 NCOR2 NUP98 PAK1 PKN2 RARS1 SEC31A SENP6 SNX27 TUT7 UIMC1 ZNF652

Study: PMC9210757
